TG(20:3(5Z,8Z,11Z)/22:6(4Z,7Z,10Z,13Z,16Z,19Z)/22:4(7Z,10Z,13Z,16Z))
Homo sapiens, Harmonizome dataset HMDB Metabolites of Enzymes

Link: http://www.hmdb.ca/metabolites/HMDB51382
Set type: metabolite
Association: protein-metabolite associations by manual literature curation
Measurement: association by literature curation

Genes (34):
CD36, LIPC, CPT1B, APOA4, P4HB, LIPG, PNPLA3, LPL, APOE, SLC27A1, CPT1A, CES1, MOGAT2, CEL, APOB, MOGAT1, MGLL, LIPE, APOA5, DGAT1, CETP, APOC3, MOGAT3, PNLIPRP1, PNPLA4,
DGAT2, PNLIPRP2, MTTP, PNLIP, APOA1, LIPA, LIPF, PLB1, CPT2
